# axial hypoblast

Organism: Danio rerio
Source: Alliance of Genome Resources curated wild-type expression
Aspect: zebrafish anatomy

Region of the hypoblast that is located along the rostral-caudal axis of the embryo.

Genes expressed here (25):
- tbxta (T-box transcription factor Ta): (Gastrula:90%-epiboly, immunohistochemistry) PMID:9012495; (Gastrula:75%-epiboly, RNA in situ) PMID:19158186; 3 more
- dusp6 (dual specificity phosphatase 6): (Gastrula:75%-epiboly, RNA in situ) PMID:16672343
- otx2b (orthodenticle homeobox 2b): (Gastrula:75%-epiboly, RNA in situ) PMID:7893604
- chrd (chordin): (Gastrula:Bud, RNA in situ) PMID:21360790; (Gastrula:75%-epiboly, RNA in situ) PMID:16672343
- cdx4 (caudal type homeobox 4): (Gastrula:75%-epiboly, RNA in situ) PMID:19158186
- ptch2 (patched 2): (Gastrula:Bud, RNA in situ) PMID:18815277
- xbp1 (X-box binding protein 1): (Gastrula:75%-epiboly, RNA in situ) PMID:11685580
- snai1a (snail family zinc finger 1a): (Gastrula:75%-epiboly, RNA in situ) PMID:8306883
- otx1 (orthodenticle homeobox 1): (Gastrula:75%-epiboly, RNA in situ) PMID:7893604
- gsc (goosecoid): (Gastrula:90%-epiboly, RNA in situ) PMID:25478908; (Gastrula:75%-epiboly, RNA in situ) PMID:7893604; 2 more
- fgf8a (fibroblast growth factor 8a): (Gastrula:90%-epiboly, RNA in situ) PMID:9609821
- noto (notochord homeobox): (Gastrula:Bud, RNA in situ) PMID:26765566; (Gastrula:75%-epiboly, RNA in situ) PMID:27077952
- csrp1a (cysteine and glycine rich protein 1a): (Gastrula:75%-epiboly, RNA in situ) PMID:17592114
- apobec2a (apolipoprotein B mRNA editing enzyme catalytic subunit 2a): (Gastrula:75%-epiboly, RNA in situ) PMID:20880495
- lft1 (lefty1): (Gastrula:75%-epiboly, RNA in situ) PMID:17322405; (Gastrula:Bud, RNA in situ) PMID:17322405; 2 more
- ndr2 (nodal-related 2): (Gastrula:75%-epiboly, RNA in situ) PMID:18159945
- dbx1a (developing brain homeobox 1a): (Gastrula:90%-epiboly, RNA in situ) PMID:7907015
- dkk1b (dickkopf WNT signaling pathway inhibitor 1b): (Gastrula:75%-epiboly, RNA in situ) PMID:21963426
- cdh2 (cadherin 2, type 1, N-cadherin (neuronal)): (Gastrula:75%-epiboly, RNA in situ) PMID:28874564
- acvr1ba (activin A receptor type 1Ba): (Gastrula:90%-epiboly, RNA in situ) PMID:9012495; (Gastrula:Bud, RNA in situ) PMID:9012495
- six3b (SIX homeobox 3b): (Gastrula:Bud, RNA in situ) PMID:9655819; (Gastrula:75%-epiboly, RNA in situ) PMID:9655819
- lrp8 (low density lipoprotein receptor-related protein 8, apolipoprotein e receptor): (Gastrula:Bud, RNA in situ) PMID:22364494
- epha4a (eph receptor A4a): (Gastrula:Bud, RNA in situ) PMID:8149909
- klf17 (KLF transcription factor 17): (Gastrula:75%-epiboly, RNA in situ) PMID:24211655
- foxa2 (forkhead box A2): (Gastrula:90%-epiboly, RNA in situ) PMID:29140249

Further genes annotated to more specific terms (106):
adamts18, amotl2a, anxa11a, arfip2b, arl1, asb11, atp1b3a, bambia, bhik, bmp4, calr3b, capn2b, cbsa, cbsb, ccne1, cd63, cdh1, cmtm6, copb2, ctslb, drl, edem1, elapor1, ell2, elovl6,
enc3, ephb3a, erlec1, esrp2, ezrb, fcho2, fgf17, fgf24, fras1, frzb, fzd8a, fzd8b, gadd45ga, grhl2b, hdlbpa, hm13, hyou1, id3, il17rd, im:7137180, im:7148949, im:7151270, im:7159607, inhbaa, insig1,
kdm7aa, kita, lft2, lmo1, lratd1, lysmd3, mtmr8, mybbp1a, nav2b, ncor2, nr2f6b, nrp2b, osgn1, osr1, pacsin2, pald1a, pank1b, pawr, pcdh10b, pdia5, pdlim1, pitx2, ppp1r37, pprc1, prdm1a,
ptpn2b, quob, rasl11a, rdh8a, rnpep, rrbp1a, sack1fa, sb:cb307, sb:cb461, sbno2b, sec61a1b, selenon, septin9a, sesn1, shisa2a, si:dkey-27i16.2, sidt2, slc17a9b, slc25a24, slc39a10, smox, stm, stx3b, surf4l, tagln2,
tbx16, tram1, trip11, zbtb10, zgc:172136, zgc:64051

Identifier: ZFA:0001378
Parent terms: is a anatomical entity; is a portion of tissue; part of hypoblast
Child terms with annotated genes: anterior axial hypoblast (115); dorsal axial hypoblast (2)
